GO term: propionate catabolic process
Species: Pseudomonas aeruginosa PAO1
Database: Gene Ontology annotations
Description: The chemical reactions and pathways resulting in the breakdown of propionate, the anion derived from propionic acid.
Identifier: GO:0019543
Synonyms: propionate breakdown; propionate catabolism; propionate degradation
Parent terms: is a propionate metabolic process; is a short-chain fatty acid catabolic process
Aspect: biological process
Evidence codes: IBA biological aspect of ancestor; IEA electronic annotation; ISS sequence or structural similarity

Genes annotated directly (8):
- prpC (methylcitrate synthase): involved in, IBA
- prpB (2-methylisocitrate lyase): involved in, IEA; IBA
- prpD (2-methylcitrate dehydratase): involved in, IEA
- acnB (aconitate hydratase B): involved in, ISS; IBA
- acnA (aconitate hydratase): involved in, ISS
- PA0794 (aconitate hydratase): involved in, IEA
- PA4872 (hypothetical protein): involved in, IBA
- PA0793 (hypothetical protein): involved in, IEA
